# MP_ABNORMAL_TESTIS_DEVELOPMENT

Organism: Mus musculus
Source: MSigDB 2026.2.Mm, Mammalian Phenotype Ontology

abnormal morphogenesis of the male reproductive gland containing the germ cells

Members (33):
Acvr2a, Adgrg1, Akap9, Atm, Cdkn1c, Cep63, Clcn2, Dhh, Dmrt1, Dmrtc2, Fbxo38, Fgf9, Foxc1, Fshr, Gadd45g, Greb1l, Hhat, Inha, Kif18a, Lgals3, Lrp2, Map3k4, Nedd4, Nr0b1, Nr5a1,
Plekha1, Sgpl1, Sgta, Sirt1, Slc14a1, Smad1, Smpd3, Tcf21

Exact source: MP:0003830
